# U1 snRNP

Organism: Danio rerio
Source: Gene Ontology annotations
Aspect: cellular component
Evidence codes: IBA biological aspect of ancestor; IEA electronic annotation; ISS sequence or structural similarity

A ribonucleoprotein complex that contains small nuclear RNA U1, a heptameric ring of Sm proteins, as well as several proteins that are unique to the U1 snRNP, most of which remain associated with the U1 snRNA both while the U1 snRNP is free or assembled into a series of spliceosomal complexes.

Genes annotated directly (4):
- snrpc (small nuclear ribonucleoprotein polypeptide C): part of, IEA; ISS; IBA
- luc7l (LUC7-like (S. cerevisiae)): part of, IEA; IBA
- snrpe (small nuclear ribonucleoprotein polypeptide E): part of, ISS; IBA
- si:dkeyp-104f11.2: part of, IEA

Genes annotated directly: part of, IBA (4):
prpf39, snrpg, si:ch211-114c17.1, snrpb2

Identifier: GO:0005685
Synonyms: snRNP U1
Parent terms: is a spliceosomal snRNP complex
